Disease: thyroid gland disease
Species: Homo sapiens
Database: Rat Genome Database disease ontology annotations
Description: An endocrine system disease that is located in the thyroid.
Identifier: DOID:50
Synonyms: Thyroid Disease; Thyroid Diseases
Parent terms: is a endocrine system disease
Child terms with annotated genes: goiter (130); hypothyroidism (260); hyperthyroxinemia (8); euthyroid sick syndrome (1); thyroiditis (51); hyperthyroidism (268); thyroid malformation (5); Abnormal Thyroid Hormone Metabolism 2 (1); Inherited Thyroxine-Binding Globulin Deficiency (1); Abnormal Thyroid Hormone Metabolism 1 (1); Thyroid Neoplasms (8602); Abnormal Thyroid Hormone Metabolism 3 (1)
Further genes annotated only to more specific terms: 8787
Evidence codes: EXP inferred from experiment; IAGP association of genotype and phenotype

Genes annotated directly (16):
- CCL2 (C-C motif chemokine ligand 2): EXP from CTD PMID:23397585
- CNST (consortin, connexin sorting protein): EXP from CTD PMID:23397585
- DIO1 (iodothyronine deiodinase 1): EXP from CTD PMID:17105838
- DIO2 (iodothyronine deiodinase 2): EXP from CTD PMID:23397585
- DUOX2 (dual oxidase 2): IAGP from ClinVar PMID:25741868
- GULP1 (GULP PTB domain containing engulfment adaptor 1): EXP from CTD PMID:23397585
- ID2 (inhibitor of DNA binding 2): EXP from CTD PMID:23397585
- ID3 (inhibitor of DNA binding 3): EXP from CTD PMID:23397585
- ITGB5 (integrin subunit beta 5): EXP from CTD PMID:23397585
- KLF9 (KLF transcription factor 9): EXP from CTD PMID:23397585
- SLC26A4 (solute carrier family 26 member 4): IAGP from ClinVar PMID:25741868
- TBX3 (T-box transcription factor 3): EXP from CTD PMID:23397585
- TG (thyroglobulin): IAGP from ClinVar PMID:11484898; IAGP from ClinVar PMID:25741868
- TGOLN2 (trans-golgi network protein 2): EXP from CTD PMID:23397585
- WDR36 (WD repeat domain 36): IAGP from ClinVar PMID:25741868
- ZNF676 (zinc finger protein 676): EXP from CTD PMID:23397585
